Organism: Homo sapiens
Source: Human Phenotype Ontology gene annotations

Genes with this phenotype in their diseases (3):
- TBX1 (T-box transcription factor 1): DiGeorge syndrome (OMIM:188400, 5/78)
- GNS (glucosamine (N-acetyl)-6-sulfatase): mucopolysaccharidosis type 3D (OMIM:252940, 1/3)
- WNT7A (Wnt family member 7A): phocomelia, Schinzel type (OMIM:276820)

Phenotype: Pilonidal sinus
A sinus in the coccygeal region (the region of the intergluteal cleft). A pilonidal sinus often contains hair and skin debris.
Identifier: HP:0010769
Synonyms: Pilonidal cyst
Parent terms: is a Sacrococcygeal pilonidal abnormality
